Organism: Mus musculus
Source: Mouse Genome Informatics, Mammalian Phenotype annotations of single-gene genotypes

Genes whose perturbation gives this phenotype (3):
- Syt2 (synaptotagmin II): Syt2<m1Ingm>/Syt2<m1Ingm> PMID:16642042
- Begain (brain-enriched guanylate kinase-associated): Begain<tm1.1Tayk>/Begain<tm1.1Tayk> PMID:27785460
- Grid2 (glutamate receptor, ionotropic, delta 2): Grid2<tm1Mmsh>/Grid2<tm1Mmsh> PMID:17978051

Phenotype: prolonged excitatory postsynaptic current rise time
an increase in the time required for a signal to change from resting to the peak amplitude value in the evoked excitatory postsynaptic current wave
Identifier: MP:0011271
Synonyms: prolonged excitatory post-synaptic current rise time
Parent terms: is a abnormal excitatory postsynaptic currents
